# HOXD11 (homeobox D11)

Organism: Homo sapiens
Source: ChEA3 tissue library, fibroblast
Content: genes co-expressed with the factor in samples of this tissue

Co-expressed genes (300):
HOXD10, IL18BP, NACA4P, RP11-574K11.31, DUSP6, POU2F2, UBALD2, ATP6V1C2, MPHOSPH6, GPR37L1, EMILIN3, STC1, GRIP2, ZNF428, PRICKLE4, RPS28, RP11-350E12.6, KMO, NSUN5P2, GCC1, CASKIN1, EGFL8, SLC39A5, A1BG, MMACHC,
UQCC5, LTO1, JMJD7-PLA2G4B, AC016831.5, STIMATE-MUSTN1, IAH1, TBCA, RP11-468E2.2, DSCR8, SHOX2, PPT2-EGFL8, B2M, RPL17-C18orf32, CNP, CCR10, LCMT2, BICC1, HSPB3, S100A8, RPL34, CLVS1, CXCR5, RUNX1T1, CSNK1A1, EIF1AY,
NR1I3, CD63, FOXL2, NKX6-2, HOXD9, RPS14, BEST1, P2RX5-TAX1BP3, IRF2BPL, CETN3, RP11-9D8.1, DNAJC3, CACUL1, DOC2A, PGRMC2, CLEC2D, CAMP, CIROZ, WBP2NL, RPL7P50, PAQR7, SRPRB, TXLNA, PAFAH1B2, PINLYP,
SEC22B, TFAP2C, GATC, PPP1CB, EEF1GP1, ARSG, SAR1A, RP11-288E14.2, GGT6, CTTN, TCIM, PHACTR1, RPS19, SFTPB, RP11-234B24.6, RP11-468E2.4, HOXA10, SPNS2, TRA2A, CCN6, RP11-466F5.6, TBX15, NQO1, TBL1XR1, PRXL2C,
RPL36A, RSPH9, LSM12, ADARB2, PIP4K2A, RP11-85G20.2, SDHAF4, ERN2, AC156455.2, ANXA2P1, C1orf56, PRXL2A, MORF4L1, ZNF302, CH17-8C20.5, RPL21P111, AC067945.3, TOB1, LYL1, B3GNT4, CTD-2192J16.22, IFITM2, CAMLG, FTLP2, BSPRY,
XXBAC-BCX105D18.9, CACYBPP2, RP11-3L10.2, VCF2, ATP5MG, SLA2, ZNF252P, RP11-402K9.1, RP11-111F16.2, PSME2P2, UQCRB, SPCS2P4, FAM162A, RAB3D, SLC48A1, TEN1-CDK3, DPYSL2, RP11-64K7.1, POLR2E, EEF1A1P2, SLC25A5P1, CTC-260F20.3, RNASE4, FAM114A1, DLEC1,
FFAR4, COX17, GABRG3, TMEM18, RAP2B, MGMT, EEF1A1P36, CHP1, KIR3DX1, HSP90AA6P, ZBTB7A, EEF1AKMT1, NR0B1, PCDHA10, RPL5P17, ABT1, ZDHHC8BP, RP5-1000K24.2, SPAG8, CAPZA1, PDE4A, EEF1A1P25, NBPF17P, SLC25A26, CFAP107,
FTLP5, FNIP1, WNT9B, RPS16P9, RPL7P56, C6orf62, ACOT13, AC018738.2, RNF214, KCNJ6, GPR26, GAPDHP74, KCP, RP11-362F19.2, RP11-267J23.1, GRK4, RPSAP48, AC105052.1, RPL36AP15, OAF, CBARP, RP11-278L15.6, DCUN1D4, TAPBP, MDS2,
ARPC4, PMFBP1, HYPK, SMIM22, SLC5A2, AC079834.1, SKA2, SHH, PTCD1, PSMC1P2, HOXC11, HINT1, NUDT3, CAPN12, FOXL2NB, CDK7P1, IL12B, TENT5C, PXK, FOXQ1, C2CD4A, EEF1A1P34, CFAP263, LUM, RNF223,
RP4-641G12.4, CFAP97D1, SNX5P1, TOR1AIP2, NOX1, CNOT9, RPL7P33, TIMM13, THRAP3, RPL12P38, GCNT4, TMEM239, RPSAP53, PDE6A, FKBP1C, RP11-196I18.3, BTN3A2, BRICD5, MARCKS, GLRXP3, TMEM161A, RPS27L, RPL5P8, RPL15, UPF3AP2,
TRIM7, CALCOCO2, PSPN, CEACAM22P, SENP5, LDHBP2, DGKB, RNASEK-C17orf49, PHYHD1, RP11-515E23.1, TSPYL1, OR7E94P, CWC15, EIF1P7, GAPDHP71, RPL5P27, TBC1D24, HDDC3, C3orf62, RAB22A, CETN2, FTLP15, PTPN7, PRELID3B, RP11-62E14.2,
FUT6, REEP3, TSEN34, PLA2G7, C15orf61, RP11-1021N1.1, ARID5B, FAM171B, RP11-778D9.4, PHKG1, AC006386.1, AC012005.1, MRPS17, C1D, SRSF6, AP000620.1, TMEM41B, MOB1A, GAPDHP2, NDUFAF2, CXCL16, EEF1A1P8, FAM204A, LRRC69, NLRP12
